Organism: Gallus gallus
Source: Gene Ontology annotations
Aspect: biological process
Evidence codes: IEA electronic annotation; ISS sequence or structural similarity

Genes annotated directly (3):
- SIRT4 (sirtuin 4): involved in, IEA
- PCK1 (phosphoenolpyruvate carboxykinase 1): involved in, IEA
- GLUD2 (glutamate dehydrogenase 2): involved in, IEA; ISS

Further genes annotated to more specific terms (7):
- ACO1 (aconitase 1, soluble)
- IDH3A (isocitrate dehydrogenase 3 (NAD(+)) alpha)
- IDH1 (isocitrate dehydrogenase (NADP(+)) 1, cytosolic)
- IDH3B (isocitrate dehydrogenase 3 (NAD(+)) beta)
- CS (citrate synthase)
- IDH2 (isocitrate dehydrogenase (NADP(+)) 2, mitochondrial)
- ACLY (ATP citrate lyase)

GO term: tricarboxylic acid metabolic process
The chemical reactions and pathways involving dicarboxylic acids, any organic acid containing three carboxyl (COOH) groups or anions (COO-).
Identifier: GO:0072350
Synonyms: tricarboxylic acid metabolism
Parent terms: is a carboxylic acid metabolic process
Child terms with annotated genes: citrate metabolic process (3); isocitrate metabolic process (4)
